TBX21 human tf ARCHS4 coexpression
Homo sapiens, Enrichr library ARCHS4 TFs Coexp

Set type: genes whose expression correlates most with the named gene across public RNA-seq samples
Resource: http://amp.pharm.mssm.edu/archs4

Genes (299):
ABCA7, CCDC88C, IFITM2, CEACAM3, SH3BP1, SMPD1, CYTH1, RIN3, HCLS1, RIPOR2, BBS10, LYRM7, RP11-1094M14.8, ZNF600, PSTPIP1, RPS2P24, RAB5C, LSP1, RASSF1, RPS21P4, CYTH4, B2M, IL40, PARP10, IL2RB,
CYB561D2, GNPTG, RP11-452D12.1, DOCK8, COL13A1, TRABD, CD300A, HCST, IGHVII-23-1, KIR3DS1, POLR1E, CORO7, NCKAP1L, KRT18P5, RPL23AP17, KLRK1, SLC35E1, RASGRP2, ZAP70, ITGB2, BTN3A3, CTD-2031P19.4, SPSB3, AC091304.1, TAP1,
PSD4, AC009245.3, INGX, RP11-173A6.2, SENP5, RP4-701O16.5, SATB1, ZBTB11, AC009474.2, RPL18P13, ABLIM1, NLRC5, RP11-348H3.2, RAB29, SYTL1, GMIP, ITGAL, RP11-307L3.2, PRELID3A, GPRC5C, LCP2, PPP1R14BP3, SYTL3, HLA-C, CCL5,
WDR83OS, ADGRE5, FHIT, AOAH, PANO1, LINC03042, GRK2, WIPF1, SH2D2A, SLC16A4, TBC1D10C, PRKCH, RP11-220D10.1, DENND4B, FLI1, NOSIP, IL10RA, S1PR4, PTPN6, ATF4P4, LCP1, LDLRAP1, FMNL1, IL27RA, ABTB1,
DTNBP1, ZDHHC18, ARHGAP30, ARHGAP9, PTPRC, IRF9, ALKAL2, PPM1M, NBEAL2, RPL23AP65, CD247, ZNF276, GIMAP8, TMC6, RNF135, GLYATL2, ALOX5AP, R3HDM4, RPS8P10, RP13-608F4.5, MGAT4A, RNF166, SMAP2, ARHGEF1, TMC8,
FGR, RGS14, RPL37A, DENND2A, RP13-93L13.2, NFAM1, SEPTIN1, TGFB1, GIMAP4, JAK3, DEF6, RP11-983G14.3, THEMIS2, ZDHHC4, SERTAD1, SASH3, EVI2B, ETS1, OGDH, TMIGD2, KRABD3, RP1-95L4.3, SLFN5, C11orf21, TRBV7-9,
LRRC25, GPSM3, CDC42SE1, LIMD2, PRMT2IP, EVL, SVBP, LIPT1, AC016739.2, RPS19, DOK2, INTS15, PIN4P1, ZNF277, SP140L, GLRX3P2, FAM78A, DENND1C, AC105399.2, TNFRSF14, C1orf162, ICAM3, CYBC1, RP11-372E1.1, FGD3,
POLD4, RPL3P7, CENPP, TRAV6, PIK3CD, IFNAR2, CORO1A, CD53, STAT5B, GRK6, H3P16, PPOX, ARHGAP25, TNFRSF1B, C1orf122, S1PR5, VSIR, QTMAN, ADCY7, GFRAL, HLA-B, MTLN, AC005786.3, BCAP31P1, CARD11,
IKZF1, LAIR2, GIMAP6, CD3E, EFHD2, RAP1GAP2, STAT4, STRADA, IL18RAP, RP11-345J4.6, IL2RG, HLA-E, PLCB2, AC005480.1, MYO1F, CSK, GNLY, TRBC2, NKG7, RUNX3, KCNA7, ARRB2, RP11-401L13.4, PRF1, CYBA,
ZACN, STK10, TRAF3IP3, CD6, SUN2, SEMA4D, SIPA1, RP11-693N9.2, RAC2, TNFSF14, GIMAP1-GIMAP5, APBB1IP, AC073610.5, MYO1G, ESRRB, RASSF5, UBE2L6, AKNA, IRF1, WAS, HLA-A, RPL23AP41, CD2, CX3CR1, DTHD1,
AC099535.4, RPS18P9, CLIC3, SELPLG, RPL31P12, ARHGAP27, CD8A, ABCG5, ADAM8, ABI3, GBP2, ABHD17A, PPP1R18, RASGRP1, NMUR1, BTN3A1, EHBP1L1, KLF2, TCIRG1, RNPEPL1, SH3BP2, RPS13P2, RP11-613F7.1, CIAO2B, ARHGAP4,
MLLT6, CCDC88B, RPL41P5, RP11-159H22.1, CYTIP, ARPC4, CD48, NFKBIB, DENND2D, MOB3A, GZMM, ITK, RASAL3, LRCH4, FCGR3A, TADA3, CD7, RGS19, XPO6, PATE2, MOB2, SYVN1, ARHGAP45, SLAMF6
